# Childhood Mesenchymal Chondrosarcoma

Organism: Homo sapiens
Source: DisGeNET, all sources
Class: Neoplastic Process

Score below 0.1, mostly text-mined (10):
NCOA2, HEY1, CDX1, FLI1, FLII, H3-3A, H3-3B, MYC, TP53, IRF2BP2

UMLS: C1332982
